Organism: Mus musculus
Source: Enrichr library Allen Brain Atlas
Set type: genes expressed above or below the brain average in a brain structure
Resource: http://www.brain-map.org/

Up-regulated or higher (301):
Vipr2, Npr2, Dalrd3, Xpr1, Fbxo25, Ddx41, Zfp689, Rpl18a, Shkbp1, Lingo2, Ms4a8a, Shprh, Add3, Slc25a34, Or6n1, Cbfa2t3, Zeb1, Clp1, Dcaf13, Ippk, Bbs10, Cys1, Kdm4c, Gpc4, Nadk,
Arid1b, Tnrc6c, Ssrp1, Nprl3, Stk32b, Hebp1, Dusp7, Sin3b, Abcc4, Slc39a11, St18, Slc7a11, Ranbp6, Crx, Lct, Pde6c, Nfkb2, Iqgap2, C2ORF43, Cbfb, Htr4, Susd4, Tcf7l2, Pygl, C11ORF94,
Clvs2, Anxa10, Drd3, Sorbs1, Dnajc9, Vwf, Carmil1, Gpd2, Hey1, Itm2b, ZNF226, Unc79, Rsad2, Wdfy1, Mvp, Epha7, Ralgapa2, Slc20a2, Mapk3, Vps45, Nfia, Mmd2, Dsg4, Srek1, Fyco1,
Pigh, D5Ertd579e, Dpp4, Sipa1l2, Zfp512b, C19ORF18, Elmo2, Spink8, Klhl8, Tmem179b, C11ORF95, Smarca5, Shisa9, Eapp, Hmbox1, Spsb2, Dip2c, Cdc23, Kif13a, Emg1, Rps15a, Nsun7, Myo1h, Smarcd1, Serinc4,
Gtsf1, Spg21, Zfp280d, Stk11, Dpf3, Rnf114, Slc25a42, Plcl1, Nop58, Islr2, Dcps, Klf13, Chordc1, Maz, Med16, Hipk1, Fabp4, Sgsm2, Hgd, Lyst, Vps13c, Map7d3, Ccar1, Rere, Rras2,
Sertad4, Hdgfl2, Glis3, ZNF799, Zkscan1, Prrc2a, Mbd3, Dnajc5b, C4ORF46, Arsj, Pelp1, Zbtb10, Faf2, Klhl22, Nup98, Or10a2, Rrp15, Trpc6, Zcchc7, Gpr55, Zkscan17, Tst, Cyth1, Zbtb20, Mcm6,
Slitrk3, N4bp1, Pkia, Tnf, Mphosph10, Ccdc47, Mau2, Kcnj11, Ubxn1, Cry1, Prox1, Cnrip1, Cnot8, Bcl11b, Krt5, Pef1, Btn2a2, Lrfn5, Pnkp, Dock10, Med13, Rbm15, St6galnac3, Nudt13, Abcb10,
Taar5, Lrp6, Ccdc85a, Ndufs4, Csf2ra, Slc4a7, Prdm5, Zmat2, Srsf10, Dgka, Nlrc5, Ubqlnl, Ryr1, Rnase11, Zfpm2, Trit1, Cxxc1, Cyp7b1, Safb2, C1ql2, Ypel4, Lhfpl2, Tanc1, Nxt2, Ints6,
Spo11, Wipi1, Sntb2, Wipf2, Ccnl1, Atxn7l2, Sec24d, Stx5a, Ube2d1, Smoc2, Tdo2, Serpini2, Krt81, Nck1, Dusp4, Tbc1d21, Kctd4, Mycbp, Copz1, She, Fam114a2, Nr2c2ap, Pla2g1b, Pcgf6, Ppp1r13b,
Pax3, Tcf12, Smarcd2, Ezh1, Tex13b, Zbtb17, Ntf3, Selenbp1, Plekha2, Crlf1, Tollip, Pde4dip, Gabra5, Stx6, Srrt, Gng10, Ip6k2, Ttll10, Bptf, Dhx32, Rprd1a, Slc25a27, Pcgf5, Fcrl1, ZNF189,
Chchd3, Med17, Snapin, Mib2, Cramp1, Pms1, Elp1, Klrb1, Spock3, Plcg1, Dot1l, Rfx6, Klhl9, Mas1, Pa2g4, Mfsd1, Tlcd2, Tlr9, Arhgap12, Plcb2, Mrpl1, Spry4, Ccdc51, ZNF566, Crtc1,
Vwa3b, Phip, Sipa1l3, Rcc2, Sestd1, Krtdap, Lrp1b, Rap2b, Vgll2, Ubqln2, Lrrtm4, Grem1, Rasl10a, Ttc4, Ttc16, Nt5e, Angel2, Dsp, Spdef, Ehd1, Unc5a, Stxbp6, Ppfia2, Rsl1d1, C1ORF198,
Tnfaip6

Down-regulated or lower (300):
Abca6, Abcb4, Abcd4, Abhd8, Acads, Ccr9, Acsm5, Adamts2, Adh7, Adm, Adrm1, Agrp, Aldh1l2, Alkbh1, Alpk2, Amz1, Angpt1, Ankmy2, Ankrd16, Ap3s2, Aplf, Arfip1, Arhgap25, Arhgap36, Arhgdig,
Arhgef12, Arl11, Atg2a, Atmin, Atp2b4, Atp6v1b1, B3gnt8, Bag2, Bcl7c, Bid, Birc2, Btk, C10ORF10, C12ORF42, C14ORF180, C15ORF57, C1ORF68, C1ORF85, C2ORF72, C3ORF38, C3ORF52, C4ORF50, C5ORF52, Cbr1, Cbx3,
Ccdc54, Ccdc70, Cckbr, Cd274, Cd8b1, Cdc34, Cdcp2, Cdx2, Cdyl2, Cenph, Cep350, Cfap263, Cfap68, Cimap1a, Clcn6, Cldn9, Clic5, Cmtm4, Cnr2, Cntd1, Col24a1, Col5a2, Col9a1, Cpap, Creb3l3,
Crybb1, Csk, Cxcl16, Cysltr1, Dab2ip, Dcaf10, Dhcr7, Dhrs11, Dlk1, Dlx1, Crp, Dok5, Dph2, Dusp10, Eaf1, Eda2r, Emd, Emilin2, Epx, Erbb2, Etaa1, Etnk2, Etv6, Ezr, F2,
Fads3, Fam162a, Fbxo2, Fdft1, Fgd2, Fgd3, Fgf6, Frmpd1, Fuca2, Gab2, Gabra6, Galnt11, Galntl5, Gba1, Gng11, Gnmt, Gpr137, Gsdma, Guca1b, Gsr, Hadha, Hao1, Helq, Hexd, Hoxa3,
Iapp, Igf2bp3, Il17f, Il7, Impa2, Impg2, Inhbc, Isx, Itga3, Itgad, Itgb3, Jaml, Kcne2, Kcnk13, Kcnv2, Khk, Kmo, Krt7, Krtcap2, L2hgdh, Lck, Lgals2, Lgals8, Lias, Lifr,
Lig1, Lmx1b, Lonp2, Lpar3, Lrrc14, Lsm2, Ly6g5c, Ly96, Map3k11, Mcrs1, Mdc1, Med23, Mei1, Mest, Mgat5, Mrgpre, Mrpl32, Mrps12, Mrps18b, Mrps2, MS4A6A, Msgn1, Myh4, Mylpf, Myo10,
Myo1c, Ndufaf1, Negr1, Nek2, Niban1, Npffr2, Nsdhl, Nsun5, Ntsr1, Nuak1, Nxph4, Odf2l, Oprd1, OR11L1, Os9, Osbpl1a, Osgin1, Otol1, P4ha2, Padi1, Paics, Panx1, Pag1, Pax8, Pcmtd1,
Pcyt1b, Pex5, Pigx, Pir, Plaat1, Plbd1, Plk4, Pnpla2, Ppcs, Ppip5k2, Procr, Psmd12, Ptch1, Ptprt, Rab7b, Rabl2, Rassf7, Rbm19, Rgs11, Rnd3, Rnf115, Ropn1l, Rusc2, S100a5, S100a9,
Sack1h, Sbsn, Sc5d, Scn4a, Sdf2, Sfrp1, Sfrp2, Sh3bp5l, Shh, Sirt5, Slamf7, Slc16a4, Slc16a6, Slc33a1, Slc35f1, Slc5a1, Slc68a1, Snrnp27, Snrpd2, Snx8, Spc24, Srxn1, Ssr4, Sst, St8sia5,
Stn1, Sv2c, Syt4, Tap2, Tas2r146-ps1, Tasp1, Tbrg4, Tbxas1, Terf1, Tfec, Tgfbr1, Timd4, Timm50, Tle6, Tmem140, Tmem143, Tmem147, Tmem192, Tmem240, Tnfrsf12a, Tnn, Trhr, Trpm2, Tshz2, Tssc4,
Ttll12, Tut1, Txlna, Txn1, Ube2a, Ube2f, Ubiad1, Uso1, Utrn, Vat1, Vill, Vip, Vps72, Wee2, Wnt4, Yap1, Zbtb7c, Zcchc4, Zdhhc5, Zfp42, Zfp503, Zfp691, Zfp750, Zg16, ZNF438

Gene list: superficial stratum of CoPD
